Organism: Homo sapiens
Source: TargetScan Human 7.2
Method: predicted from conserved seed matches in 3' UTRs; 8mer sites are usually the strongest, then 7mer-m8 and 7mer-A1

Predicted targets whose best site is 7mer-a1 (3):
AGO1, SPRY1, QTMAN

Predicted targets whose best site is 7mer-m8 (14):
- ACHE (acetylcholinesterase (Yt blood group))
- ARRDC3 (arrestin domain containing 3)
- BARX2 (BARX homeobox 2)
- BCL6 (BCL6 transcription repressor)
- DYRK2 (dual specificity tyrosine phosphorylation regulated kinase 2)
- FGF9 (fibroblast growth factor 9)
- FRMPD3 (FERM and PDZ domain containing 3)
- HIPK3 (homeodomain interacting protein kinase 3)
- NEUROG2 (neurogenin 2)
- NIPBL (NIPBL cohesin loading factor)
- NOL7 (nucleolar protein 7)
- NOP9 (NOP9 nucleolar protein)
- SORCS1 (sortilin related VPS10 domain containing receptor 1)
- THNSL2 (threonine synthase like 2)

Predicted targets whose best site is 8mer (4):
RIMKLB LRFN1 CRMP1 NRG2

microRNA family: miR-187-3p
